Pathway: Dicoumarol Action Pathway
Species: Homo sapiens
Database: PathWhiz, Enrichment Map gene sets
Identifier: PW000632

Genes (20):
- PLAT (plasminogen activator, tissue type)
- F12 (coagulation factor XII)
- F10 (coagulation factor X)
- PLG (plasminogen)
- KLKB1 (kallikrein B1)
- F8 (coagulation factor VIII)
- VKORC1 (vitamin K epoxide reductase complex subunit 1)
- F7 (coagulation factor VII)
- GGCX (gamma-glutamyl carboxylase)
- F5 (coagulation factor V)
- F3 (coagulation factor III, tissue factor)
- F9 (coagulation factor IX)
- F13B (coagulation factor XIII B chain)
- FGA (fibrinogen alpha chain)
- FGG (fibrinogen gamma chain)
- F2 (coagulation factor II, thrombin)
- FGB (fibrinogen beta chain)
- F13A1 (coagulation factor XIII A chain)
- F11 (coagulation factor XI)
- COL1A1 (collagen type I alpha 1 chain)
